glutamine-tRNA ligase activity (GO:0004819)
Homo sapiens, miEAA, GO Annotations indirect mature

microRNAs (39):
- hsa-let-7b-5p
- hsa-miR-106b-5p
- hsa-miR-1303
- hsa-miR-155-5p
- hsa-miR-15b-5p
- hsa-miR-17-5p
- hsa-miR-183-5p
- hsa-miR-192-5p
- hsa-miR-193b-5p
- hsa-miR-197-3p
- hsa-miR-21-5p
- hsa-miR-215-5p
- hsa-miR-218-5p
- hsa-miR-26b-5p
- hsa-miR-3155a
- hsa-miR-3155b
- hsa-miR-331-3p
- hsa-miR-3663-5p
- hsa-miR-371a-5p
- hsa-miR-371b-5p
- hsa-miR-372-5p
- hsa-miR-373-5p
- hsa-miR-378a-5p
- hsa-miR-411-5p
- hsa-miR-4716-5p
- hsa-miR-4781-3p
- hsa-miR-483-5p
- hsa-miR-484
- hsa-miR-5587-5p
- hsa-miR-6131
- hsa-miR-616-5p
- hsa-miR-6801-5p
- hsa-miR-6832-5p
- hsa-miR-6843-3p
- hsa-miR-6848-3p
- hsa-miR-744-5p
- hsa-miR-9-5p
- hsa-miR-92a-3p
- hsa-miR-92b-3p
